# leukotriene-C(4) hydrolase activity

Organism: Sus scrofa
Source: Gene Ontology annotations
Aspect: molecular function
Evidence codes: IEA electronic annotation

Catalysis of the reaction leukotriene C(4) + H2O= leukotriene D(4) + L-glutamate.

Genes annotated directly (2):
- GGT1 (gamma-glutamyltransferase 1): enables, IEA
- GGT5 (gamma-glutamyltransferase 5): enables, IEA

Identifier: GO:0002951
Parent terms: is a omega peptidase activity
